KEGG_NOD_LIKE_RECEPTOR_SIGNALING_PATHWAY
Homo sapiens, MSigDB 2026.2.Hs, KEGG legacy pathways

NOD-like receptor signaling pathway. Specific families of pattern recognition receptors are responsible for detecting various pathogens and generating innate immune responses. The intracellular NOD-like receptor (NLR) family contains more than 20 members in mammals and plays a pivotal role in the recognition of intracellular ligands. NOD1 and NOD2, two prototypic NLRs, sense the cytosolic presence of the bacterial peptidoglycan fragments that escaped from endosomal compartments, driving the activation of NF-{kappa}B and MAPK, cytokine production and apoptosis. On the other hand, a different set of NLRs induces caspase-1 activation through the assembly of multiprotein complexes called inflammasomes. These NLRs include NALP1, NALP3 and Ipaf. The inflammasomes are critical for generating mature proinflammatory cytokines in concert with Toll-like receptor signaling pathway.

Exact source: hsa04621

Members (62):
- BIRC2 (baculoviral IAP repeat containing 2)
- BIRC3 (baculoviral IAP repeat containing 3)
- CARD18 (caspase recruitment domain family member 18)
- CARD6 (caspase recruitment domain family member 6)
- CARD8 (caspase recruitment domain family member 8)
- CARD9 (caspase recruitment domain family member 9)
- CASP1 (caspase 1)
- CASP5 (caspase 5)
- CASP8 (caspase 8)
- CCL11 (C-C motif chemokine ligand 11)
- CCL13 (C-C motif chemokine ligand 13)
- CCL2 (C-C motif chemokine ligand 2)
- CCL5 (C-C motif chemokine ligand 5)
- CCL7 (C-C motif chemokine ligand 7)
- CCL8 (C-C motif chemokine ligand 8)
- CHUK (component of inhibitor of nuclear factor kappa B kinase complex)
- CXCL1 (C-X-C motif chemokine ligand 1)
- CXCL2 (C-X-C motif chemokine ligand 2)
- CXCL8 (C-X-C motif chemokine ligand 8)
- ERBIN (erbb2 interacting protein)
- HSP90AA1 (heat shock protein 90 alpha family class A member 1)
- HSP90AB1 (heat shock protein 90 alpha family class B member 1)
- HSP90B1 (heat shock protein 90 beta family member 1)
- IKBKB (inhibitor of nuclear factor kappa B kinase subunit beta)
- IKBKG (inhibitor of nuclear factor kappa B kinase regulatory subunit gamma)
- IL18 (interleukin 18)
- IL1B (interleukin 1 beta)
- IL6 (interleukin 6)
- MAP3K7 (mitogen-activated protein kinase kinase kinase 7)
- MAPK1 (mitogen-activated protein kinase 1)
- MAPK10 (mitogen-activated protein kinase 10)
- MAPK11 (mitogen-activated protein kinase 11)
- MAPK12 (mitogen-activated protein kinase 12)
- MAPK13 (mitogen-activated protein kinase 13)
- MAPK14 (mitogen-activated protein kinase 14)
- MAPK3 (mitogen-activated protein kinase 3)
- MAPK8 (mitogen-activated protein kinase 8)
- MAPK9 (mitogen-activated protein kinase 9)
- MEFV (MEFV innate immunity regulator, pyrin)
- NAIP (NLR family apoptosis inhibitory protein)
- NFKB1 (nuclear factor kappa B subunit 1)
- NFKBIA (NFKB inhibitor alpha)
- NFKBIB (NFKB inhibitor beta)
- NLRC4 (NLR family CARD domain containing 4)
- NLRP1 (NLR family pyrin domain containing 1)
- NLRP3 (NLR family pyrin domain containing 3)
- NOD1 (nucleotide binding oligomerization domain containing 1)
- NOD2 (nucleotide binding oligomerization domain containing 2)
- PSTPIP1 (proline-serine-threonine phosphatase interacting protein 1)
- PYCARD (PYD and CARD domain containing)
- PYDC1 (pyrin domain containing 1)
- RELA (RELA proto-oncogene, NF-kB subunit)
- RIPK2 (receptor interacting serine/threonine kinase 2)
- SUGT1 (SGT1 assembly cochaperone of MIS12 kinetochore complex)
- TAB1 (TGF-beta activated kinase 1 (MAP3K7) binding protein 1)
- TAB2 (TGF-beta activated kinase 1 (MAP3K7) binding protein 2)
- TAB3 (TGF-beta activated kinase 1 (MAP3K7) binding protein 3)
- TNF (tumor necrosis factor)
- TNFAIP3 (TNF alpha induced protein 3)
- TRAF6 (TNF receptor associated factor 6)
- TRIP6 (thyroid hormone receptor interactor 6)
- XIAP (X-linked inhibitor of apoptosis)
